autosomal dominant tubulointerstitial kidney disease 5
Saccharomyces cerevisiae S288C, Alliance of Genome Resources disease annotations

An autosomal dominant tubulointerstitial kidney disease characterized by the onset of progressive chronic renal disease in the first decades of life that has material basis in heterozygous mutation in the SEC61A1 gene on chromosome 3q21.

Identifier: DOID:0061120
Synonyms: ADTKD5; familial juvenile hyperuricemic nephropathy 4; HNFJ4; HYPERURICEMIC NEPHROPATHY, FAMILIAL JUVENILE TYPE 4
Parent terms: is a autosomal dominant tubulointerstitial kidney disease
Evidence codes: IEA electronic annotation

Associated genes (2):
- SEC61 (translocon subunit SEC61): implicated via orthology, IEA based on SEC61A1 (Hsa)
- SSH1 (Ssh1p): implicated via orthology, IEA based on SEC61A1 (Hsa)
